Organism: Homo sapiens
Source: GenCC gene-disease validity submissions

Genes (1):
- TPM3 (tropomyosin 3): definitive (autosomal recessive, ClinGen) PMID:10619715 PMID:12196661; definitive (autosomal dominant, ClinGen) PMID:7704029 PMID:11157795

Disease: TPM3-related myopathy
Identifier: MONDO:0100108
